Trafficking: vesicle targeting/fusion: RAB
Caenorhabditis elegans, WormCat

Genes (9):
rab-10 rab-11.1 rab-14 rab-5 rab-6.1 rab-6.2 rab-7 rabs-5 rabx-5
